Yersinia aleksiciae: curated Gene Ontology annotations
Source: UniProt-GOA
Evidence codes: ISS sequence or structural similarity

plasma membrane (cellular component, GO:0005886)
- cap15 (CD-NTase-associated protein 15): located in, ISS
